Gene list: Cardiogenital syndrome
Species: Homo sapiens
Database: Enrichr library Rare Diseases AutoRIF Gene Lists
Set type: genes associated with a disease
Resource: https://amp.pharm.mssm.edu/geneshot/

Genes (70):
- ABCB11 (ATP binding cassette subfamily B member 11)
- ABCB4 (ATP binding cassette subfamily B member 4)
- ABCC2 (ATP binding cassette subfamily C member 2)
- ABO (ABO, alpha 1-3-N-acetylgalactosaminyltransferase and alpha 1-3-galactosyltransferase)
- AGT (angiotensinogen)
- AHR (aryl hydrocarbon receptor)
- C2 (complement C2)
- C7 (complement C7)
- CA2 (carbonic anhydrase 2)
- CAD (carbamoyl-phosphate synthetase 2, aspartate transcarbamylase, and dihydroorotase)
- CD28 (CD28 molecule)
- CD4 (CD4 molecule)
- CDA (cytidine deaminase)
- CGA (glycoprotein hormones, alpha polypeptide)
- CIC (capicua transcriptional repressor)
- CTLA4 (cytotoxic T-lymphocyte associated protein 4)
- CYP1A1 (cytochrome P450 family 1 subfamily A member 1)
- CYP1A2 (cytochrome P450 family 1 subfamily A member 2)
- CYP2A6 (cytochrome P450 family 2 subfamily A member 6)
- CYP2C19 (cytochrome P450 family 2 subfamily C member 19)
- CYP2D6 (cytochrome P450 family 2 subfamily D member 6 (gene/pseudogene))
- CYP2E1 (cytochrome P450 family 2 subfamily E member 1)
- CYP3A4 (cytochrome P450 family 3 subfamily A member 4)
- CYP3A5 (cytochrome P450 family 3 subfamily A member 5)
- DMPK (DM1 protein kinase)
- ERCC4 (ERCC excision repair 4, endonuclease catalytic subunit)
- FAP (fibroblast activation protein alpha)
- FAS (Fas cell surface death receptor)
- G6PD (glucose-6-phosphate dehydrogenase)
- GAN (gigaxonin)
- HLA-B (major histocompatibility complex, class I, B)
- HLA-C (major histocompatibility complex, class I, C)
- HMOX1 (heme oxygenase 1)
- HNF1A (HNF1 homeobox A)
- HP (haptoglobin)
- IL21R (interleukin 21 receptor)
- ITCH (itchy E3 ubiquitin protein ligase)
- JAG1 (jagged canonical Notch ligand 1)
- KLF4 (KLF transcription factor 4)
- KY (kyphoscoliosis peptidase)
- LCT (lactase)
- MAL (mal, T cell differentiation protein (MAL blood group))
- MARS1 (methionyl-tRNA synthetase 1)
- MCC (MCC regulator of Wnt signaling pathway)
- MYC (MYC proto-oncogene, bHLH transcription factor)
- MYO5B (myosin VB)
- NANOG (Nanog homeobox)
- NTS (neurotensin)
- OTC (ornithine transcarbamylase)
- PIGA (phosphatidylinositol glycan anchor biosynthesis class A)
- POLK (DNA polymerase kappa)
- RAG2 (recombination activating 2)
- RELA (RELA proto-oncogene, NF-kB subunit)
- SLCO1B1 (solute carrier organic anion transporter family member 1B1)
- SLCO1B3 (solute carrier organic anion transporter family member 1B3)
- SOX2 (SRY-box transcription factor 2)
- STAR (steroidogenic acute regulatory protein)
- STS (steroid sulfatase)
- TNF (tumor necrosis factor)
- UGT1A1 (UDP glucuronosyltransferase family 1 member A1)
- UGT1A10 (UDP glucuronosyltransferase family 1 member A10)
- UGT1A3 (UDP glucuronosyltransferase family 1 member A3)
- UGT1A4 (UDP glucuronosyltransferase family 1 member A4)
- UGT1A6 (UDP glucuronosyltransferase family 1 member A6)
- UGT1A7 (UDP glucuronosyltransferase family 1 member A7)
- UGT1A8 (UDP glucuronosyltransferase family 1 member A8)
- UGT1A9 (UDP glucuronosyltransferase family 1 member A9)
- UGT2B15 (UDP glucuronosyltransferase family 2 member B15)
- UGT2B4 (UDP glucuronosyltransferase family 2 member B4)
- UGT2B7 (UDP glucuronosyltransferase family 2 member B7)
